# intestine

Organism: Rattus norvegicus
Source: TISSUES (Jensen lab), knowledge channel; confidence from 1 to 5
Aspect: BrendaTissueOBO

The tubular part of the alimentary canal that extends from the stomach to the anus.

Genes annotated directly: confidence 4, UniProtKB-RC (22):
Abcb9, Abcg8, Bco1, Cdx1, Ceacam1, Dynlrb1, Emp1, Guca2a, Hpgd, Lgals4, Met, Muc13, Muc2, Prap1, Reg3b, Slc1a1, Slc30a1, Slc34a2, Smad1, Syt7, Tff3, Usf2

Further genes annotated to more specific terms (19):
Cdkl3 Fabp6 Gzmbl3 Hfe Ip6k2 Kcnq1 LOC108348323 Mamdc4 Marchf2 Mcpt10 Mptx1 Nmu Nos1 Nox1 Rhbdl1 Slc13a1 Slc26a3 Slc5a6 Slc7a8

Identifier: BTO:0000648
Parent terms: part of gastrointestinal tract
Child terms with annotated genes: small intestine (13); large intestine (5); intestinal epithelium (4); colorectum (5); ileocecum (1)
